Organism: Homo sapiens
Source: Enrichr library DisGeNET
Set type: genes associated with a disease
Resource: https://www.disgenet.org

Genes (31):
AGK AGRN AIP BAG3 CASQ1 CDH23 CHRNA1 CHRNB1 CHRND CHRNE COLQ DNM2 DOK7 FKBP14 GFPT1 MEN1 MGME1 MUSK PNPLA2 POLG POMT1 PRKAR1A PYROXD1 RAPSN RRM2B
SCN4A SNAP25 STIM1 SURF1 TGFB1 TYMP

Gene list: Easy fatigability
